dendritic shaft
Homo sapiens, Harmonizome dataset GO Cellular Component Annotations 2015

Cylindric portion of the dendrite, directly stemming from the perikaryon, and carrying the dendritic spines. (Gene Ontology, GO_0043198)

Link: http://amigo.geneontology.org/amigo/term/GO:0043198
Set type: cellular component

Genes (35):
- ARHGEF2 (Rho/Rac guanine nucleotide exchange factor 2)
- PREX1 (phosphatidylinositol-3,4,5-trisphosphate dependent Rac exchange factor 1)
- HOMER1 (homer scaffold protein 1)
- FLNA (filamin A)
- SYNGAP1 (synaptic Ras GTPase activating protein 1)
- PSEN2 (presenilin 2)
- SYNDIG1 (synapse differentiation inducing 1)
- GRM4 (glutamate metabotropic receptor 4)
- CRIPT (CXXC repeat containing interactor of PDZ3 domain)
- DLG3 (discs large MAGUK scaffold protein 3)
- PRKAR2B (protein kinase cAMP-dependent type II regulatory subunit beta)
- CNIH2 (cornichon family AMPA receptor auxiliary protein 2)
- SEZ6 (seizure related 6 homolog)
- FMR1 (fragile X messenger ribonucleoprotein 1)
- INPP5J (inositol polyphosphate-5-phosphatase J)
- GSK3B (glycogen synthase kinase 3 beta)
- KIRREL1 (kirre like nephrin family adhesion molecule 1)
- LZTS1 (leucine zipper tumor suppressor 1)
- APP (amyloid beta precursor protein)
- CNIH3 (cornichon family AMPA receptor auxiliary protein 3)
- JPH4 (junctophilin 4)
- GIPC1 (GIPC PDZ domain containing family member 1)
- SLC12A5 (solute carrier family 12 member 5)
- NSF (N-ethylmaleimide sensitive factor, vesicle fusing ATPase)
- HTR2A (5-hydroxytryptamine receptor 2A)
- CACNA1C (calcium voltage-gated channel subunit alpha1 C)
- GPER1 (G protein-coupled estrogen receptor 1)
- GRM5 (glutamate metabotropic receptor 5)
- LPAR1 (lysophosphatidic acid receptor 1)
- CTNNB1 (catenin beta 1)
- MAP2 (microtubule associated protein 2)
- KIRREL3 (kirre like nephrin family adhesion molecule 3)
- PSEN1 (presenilin 1)
- GRM7 (glutamate metabotropic receptor 7)
- ILK (integrin linked kinase)
